# glial cell proliferation (GO:0014009)

Organism: Drosophila melanogaster
Source: FlyEnrichr library GO Biological Process GeneRIF
Set type: genes linked to the term through PubMed papers that mention both

Genes (12):
InR, ey, bnl, 3772492, mir-8, htl, spi, ban, 192347, kon, Myc, vn
